Set: 1p36 deletion syndrome ORPHA:1606
Species: Homo sapiens
Database: Enrichr library Orphanet Augmented 2021
Set type: genes associated with a disease
Resource: http://www.orphadata.org/

Genes (105):
- KCNC3 (potassium voltage-gated channel subfamily C member 3)
- KMT2B (lysine methyltransferase 2B)
- REXO1 (RNA exonuclease 1 homolog)
- GIT1 (GIT ArfGAP 1)
- PACSIN1 (protein kinase C and casein kinase substrate in neurons 1)
- ADGRB1 (adhesion G protein-coupled receptor B1)
- ABCA2 (ATP binding cassette subfamily A member 2)
- SYN1 (synapsin I)
- LMTK1 (lemur tail kinase 1)
- SGSM2 (small G protein signaling modulator 2)
- PKD1 (polycystin 1, transient receptor potential channel interacting)
- MNT (MAX network transcriptional repressor)
- GDI1 (GDP dissociation inhibitor 1)
- MLLT1 (MLLT1 super elongation complex subunit)
- PIP5K1C (phosphatidylinositol-4-phosphate 5-kinase type 1 gamma)
- IQSEC3 (IQ motif and Sec7 domain ArfGEF 3)
- ADD1 (adducin 1)
- TNRC18 (trinucleotide repeat containing 18)
- CAMTA2 (calmodulin binding transcription activator 2)
- NCOR2 (nuclear receptor corepressor 2)
- KNDC1 (kinase non-catalytic C-lobe domain containing 1)
- SKI (SKI proto-oncogene)
- CHD5 (chromodomain helicase DNA binding protein 5)
- TMEM94 (transmembrane protein 94)
- TPPP (tubulin polymerization promoting protein)
- C1QTNF4 (C1q and TNF related 4)
- MAPK8IP3 (mitogen-activated protein kinase 8 interacting protein 3)
- DLGAP3 (DLG associated protein 3)
- CIC (capicua transcriptional repressor)
- MGRN1 (mahogunin ring finger 1)
- PHF2 (PHD finger protein 2)
- KCNC1 (potassium voltage-gated channel subfamily C member 1)
- ANO8 (anoctamin 8)
- TNK2 (tyrosine kinase non receptor 2)
- PRDM16 (PR/SET domain 16)
- IQSEC1 (IQ motif and Sec7 domain ArfGEF 1)
- FBXL16 (F-box and leucine rich repeat protein 16)
- ATP1A3 (ATPase Na+/K+ transporting subunit alpha 3)
- DGKZ (diacylglycerol kinase zeta)
- SRRM2 (serine/arginine repetitive matrix 2)
- NLGN3 (neuroligin 3)
- HAPLN2 (hyaluronan and proteoglycan link protein 2)
- MEF2D (myocyte enhancer factor 2D)
- LENG8 (leukocyte receptor cluster member 8)
- ATN1 (atrophin 1)
- PSD2 (pleckstrin and Sec7 domain containing 2)
- PTPN23 (protein tyrosine phosphatase non-receptor type 23)
- GRIK5 (glutamate ionotropic receptor kainate type subunit 5)
- RAB11FIP3 (RAB11 family interacting protein 3)
- DLG4 (discs large MAGUK scaffold protein 4)
- PPP1R9B (protein phosphatase 1 regulatory subunit 9B)
- APC2 (APC regulator of Wnt signaling pathway 2)
- BTBD2 (BTB domain containing 2)
- KCNAB2 (potassium voltage-gated channel subfamily A regulatory beta subunit 2)
- ABR (ABR activator of RhoGEF and GTPase)
- AHDC1 (AT-hook DNA binding motif containing 1)
- SYNGAP1 (synaptic Ras GTPase activating protein 1)
- ZNF865 (zinc finger protein 865)
- SOX8 (SRY-box transcription factor 8)
- PACS2 (phosphofurin acidic cluster sorting protein 2)
- SAMD4B (sterile alpha motif domain containing 4B)
- ULK1 (unc-51 like autophagy activating kinase 1)
- CABIN1 (calcineurin binding protein 1)
- R3HDM2 (R3H domain containing 2)
- RERE (arginine-glutamic acid dipeptide repeats)
- CLSTN3 (calsyntenin 3)
- LRRC4B (leucine rich repeat containing 4B)
- GRIN2C (glutamate ionotropic receptor NMDA type subunit 2C)
- SSBP3 (single stranded DNA binding protein 3)
- BSN (bassoon presynaptic cytomatrix protein)
- FAM168A (family with sequence similarity 168 member A)
- GABBR1 (gamma-aminobutyric acid type B receptor subunit 1)
- MAP3K10 (mitogen-activated protein kinase kinase kinase 10)
- CALY (calcyon neuron specific vesicular protein)
- PSD (pleckstrin and Sec7 domain containing)
- NISCH (nischarin)
- PPP1R12C (protein phosphatase 1 regulatory subunit 12C)
- KMT2D (lysine methyltransferase 2D)
- CREBBP (CREB binding lysine acetyltransferase)
- SHISA7 (shisa family member 7)
- NRXN2 (neurexin 2)
- LMTK3 (lemur tail kinase 3)
- WDTC1 (WD and tetratricopeptide repeats 1)
- VAMP2 (vesicle associated membrane protein 2)
- ACAP3 (ArfGAP with coiled-coil, ankyrin repeat and PH domains 3)
- ARHGAP33 (Rho GTPase activating protein 33)
- PRR12 (proline rich 12)
- CRTC1 (CREB regulated transcription coactivator 1)
- PRRC2B (proline rich coiled-coil 2B)
- MARK4 (microtubule affinity regulating kinase 4)
- PI4KA (phosphatidylinositol 4-kinase alpha)
- SIN3B (SIN3 transcription regulator family member B)
- MECP2 (methyl-CpG binding protein 2)
- BICRA (BRD4 interacting chromatin remodeling complex associated protein)
- CLSTN1 (calsyntenin 1)
- TBKBP1 (TBK1 binding protein 1)
- SETD1B (SET domain containing 1B, histone lysine methyltransferase)
- ZMIZ2 (zinc finger MIZ-type containing 2)
- SCAF1 (SR-related CTD associated factor 1)
- STMN3 (stathmin 3)
- FBRSL1 (fibrosin like 1)
- PDZD4 (PDZ domain containing 4)
- ADGRL1 (adhesion G protein-coupled receptor L1)
- GABRD (gamma-aminobutyric acid type A receptor subunit delta)
- THRA (thyroid hormone receptor alpha)
